Leukemia_Marcucci08_696genes
Homo sapiens, GeneSigDB

Table 3S Signature of 452 Unique Genes (Represented by 696 Affymetrix Probe Sets) Significantly Correlated with the MicroRNA Summary Value

Tissue: Leukemia
Study organism: Human
Platform: affy_U133Plus2
Source paper: PMID 18450603, Table3S1

Genes (544):
ABCC5, ABHD2, ABR, ABTB3, AC004381.6, AC012100.1, AC013461.1, AC093673.5, ACER3, ACSL5, ACSS2, ACTN1, ACTR3, ADAM10, ADAM8, ADAMTSL4, AGFG1, AGTRAP, AK2, AKNA, AL844908.5, ALCAM, ALDH3B1, ALS2, ANKRD27,
ANKRD50, ANO6, ANTXR2, ANXA1, ANXA2, ANXA2P2, ANXA2P3, AP000295.7, AP1AR, AP1S2, APBB1IP, ARAP1, ARHGAP25, ARHGAP27, ARHGAP30, ARHGAP45, ARHGAP9, ARL11, ARL4C, ARLN, ARPC5, ARRB2, ARRDC3, ASAH1, ASB8,
ASPH, ATG14, ATG16L2, ATG3, ATG7, ATM, ATP5PD, ATP6V0E1, ATP6V1B2, ATP6V1C1, ATXN7, AZU1, BASP1, BCKDK, BCL2A1, BID, BLVRA, BORCS8, BRAP, BRI3, BST1, BTBD19, C1orf162, C3AR1, CACNA2D3,
CACNA2D4, CAMTA2, CAPN2, CARD8, CASP1, CAST, CBL, CCDC142, CCL18, CD300A, CD300C, CD300LF, CD302, CD52, CD53, CD58, CD86, CD93, CENPU, CENPV, CFD, CFP, CHCHD10, CHKB, CIAO2A,
CLEC2D, CLEC7A, CLIP4, CLMN, CLU, CMTM7, CPD, CPNE3, CPNE8, CPPED1, CPVL, CRACD, CREBL2, CRTAM, CRTAP, CRYGD, CSF1R, CSF2RA, CSF3R, CST3, CSTA, CSTB, CTBP2, CTBS, CTNNA1,
CTSB, CTSD, CTSH, CTSLP8, CTSS, CYB561D1, CYBB, CYBC1, CYSTM1, CYTH4, DDX6, DECR1, DGAT1, DLC1, DMXL2, DNAAF4, DNAAF9, DNAJC5, DNTTIP1, DRAM2, DTNBP1, DUSP3, DUSP6, EAF2, EFHD2,
EHBP1L1, EIF2S2, EIF3F, ELF2, ELK3, EMB, EMID1, EMILIN2, EPB41L2, EPB41L3, ERO1A, ERP44, ERVW-1, ETFDH, ETNK1, EVI2A, EVI2B, EXOC1, FBP1, FCAR, FCER1G, FCGR1A, FCN1, FERMT3, FGD4,
FGR, FLI1, FLOT1, FNDC3B, FNIP2, FUOM, GAS2L3, GBA1, GCH1, GGA2, GGTLC1, GK, GLA, GLIPR1, GLMP, GM2A, GMIP, GNPDA1, GNS, GPAT3, GPLD1, GPNMB, GPR137B, GPSM3, GRINA,
GRN, GSAP, GTF2IRD2B, GYS1, H2AZ2, HACD1, HAVCR2, HCAR3, HCK, HCLS1, HEBP2, HEXB, HIP1, HIP1R, HMGB1, HNMT, HNRNPD, HPCAL1, HSBP1, HSPA1A, HSPB1, HTATIP2, ICAM2, IDH2, IER3,
IFFO1, IFI30, IFNGR2, IGF2R, IGHM, IGSF6, IKBIP, IKZF2, IL10RB, IL1B, IL6R, ILK, INO80C, INPP1, INTS6, IP6K2, IQGAP1, IRAK3, ITGAX, ITGB1BP1, ITGB2, JAML, KCNE3, KDELR2, KDM6B,
KIF20A, KLF4, LACC1, LACTB, LAIR1, LFNG, LGALS1, LILRA2, LILRA3, LILRA5, LILRA6, LILRB2, LILRB4, LIN37, LNPK, LPCAT1, LSM6, LST1, LTA4H, LTBR, LYST, M6PR, MAN2B1, MARCHF1, MAST3,
MBD2, MCTP2, MED17, MEF2C, METTL23, MFSD1, MFSD2A, MGAT1, MICU1, MIR568, MITD1, MKNK1, MMD, MNDA, MS4A6A, MS4A7, MSANTD3, MSR1, MVP, NABP1, NADK, NAGA, NAGK, NAMPT, NCF2,
NDFIP1, NDFIP2, NDUFAF6, NDUFB1, NDUFB5, NEAT1, NEK6, NETO2, NFKB2, NLRC4, NMT1, NOD2, NOTCH2, NPC2, NPL, NPTN, NSF, NUMB, NUP210, NUP214, NUP62, ORMDL2, OSBPL11, OSCAR, OSTF1,
OSTM1, P2RX5, P2RX7, PADI4, PAIP1, PAK1, PARVG, PCA3, PCMT1, PDCD6IP, PDIK1L, PDRG1, PDXK, PDZD8, PEA15, PECAM1, PEX11G, PGAM4, PGM2L1, PHACTR1, PHF21A, PIK3AP1, PILRA, PKM, PLA2G4A,
PLAUR, PLCG2, PLEK, PLSCR1, PNKD, POLD4, PPA1, PPFIBP2, PRAM1, PRCP, PRDX3, PRKAG2, PRKAR1A, PRKCD, PRR13, PRRG4, PSEN1, PSTK, PSTPIP1, PTPRJ, PYCARD, PYGL, QKI, QPCT, RAB29,
RAB31, RAB34, RAB7A, RALGDS, RAPH1, RASSF3, RER1, RGS19, RHBDF2, RHOBTB3, RHOQ, RHOQP2, RIN2, RIPOR1, RNF115, RNF13, RNF135, RNF145, RNF149, RNH1, RP1-170O19.21, RP1-305G21.1, RP1-99E18.2, RP11-38P22.2, RP11-393B14.1,
RP11-492E3.1, RP11-706O15.5, RP11-796I2.2, RPS6KA1, RTCA, RXRA, S100A11, S100A11P1, SAR1B, SARS1, SAT2, SCARF1, SEC23B, SEL1L3, SEMA4A, SERPINA1, SERPINB1, SGPL1, SH2D3C, SIK3, SIRPA, SLC11A1, SLC12A7, SLC14A1, SLC15A3,
SLC16A3, SLC16A5, SLC25A24, SLC25A38, SLC25A43, SLC26A11, SLC2A5, SLC2A6, SLC31A1, SLC35D1, SLC38A6, SLC43A2, SLC43A3, SLC6A6, SMAD2, SMAD5, SMCO4, SNX10, SNX2, SNX4, SNX8, SOX4, SPG21, SRGAP2, SRGN,
SSR3, ST20, ST3GAL3, ST8SIA4, STAB1, STAT6, STK10, STX12, STX4, SUCLG2, SVIL, SVOPL, SYNGR2, SYNRG, TADA1, TAGAP, TANK, TBC1D1, TBC1D2, TBL2, TBXAS1, TCF3, TCF4, TCF7L2, TCIRG1,
TCN2, TES, TFB2M, TFEC, THSD1, TIA1, TIMP2, TLR2, TLR4, TLR8, TMBIM6, TMEM107, TMEM154, TMEM167A, TMEM170B, TMEM205, TMEM38B, TMEM69, TMEM71, TNFAIP2, TNFRSF1A, TNFSF13, TNFSF13B, TNFSF8, TNIP1,
TNNI2, TNS3, TOP1MT, TPCN2, TPK1, TPP1, TREM1, TREX1, TRIB1, TRIM38, TRIQK, TSPAN13, TSPO, TUBB6, TUT7, TXNRD1, TYMP, TYROBP, UBE2I, UBE2R2, UBE3C, UBXN11, UBXN2A, UBXN2B, UNC119,
USF3, USP19, VASH2, VAV1, VCAN, VDR, VEGFA, VMP1, VSIR, WARS1, WDR48, Z82188.1, ZBED11, ZNF256, ZNF639, ZNF704, ZNF875, ZSCAN9, ZYX
